GO term: negative regulation of collagen fibril organization
Species: Bos taurus
Database: Gene Ontology annotations
Description: Any process that stops, prevents or reduces the frequency, rate or extent of collagen fibril organization.
Identifier: GO:1904027
Synonyms: down regulation of collagen fibril organisation; down regulation of collagen fibril organization; down regulation of fibrillar collagen organization; down-regulation of collagen fibril organisation; down-regulation of collagen fibril organization; down-regulation of fibrillar collagen organization
Parent terms: is a negative regulation of extracellular matrix organization; is a regulation of collagen fibril organization
Regulates: negatively regulates collagen fibril organization
Aspect: biological process
Evidence codes: IDA direct assay; IEA electronic annotation

Genes annotated directly (3):
- DCN (decorin): involved in, IDA PMID:15501918
- CHADL (chondroadherin like): involved in, IEA
- EMILIN1 (elastin microfibril interfacer 1): involved in, IEA
